GO term: proteasome assembly
Species: Aspergillus nidulans FGSC A4
Database: Gene Ontology annotations
Description: The aggregation, arrangement and bonding together of a mature, active proteasome complex.
Identifier: GO:0043248
Synonyms: proteasome complex assembly; proteasome maturation
Parent terms: is a protein-containing complex assembly
Child terms with annotated genes: proteasome regulatory particle assembly (8); proteasome core complex assembly (2)
Aspect: biological process
Evidence codes: IBA biological aspect of ancestor; IEA electronic annotation

Genes annotated directly (1):
- ANIA_04731 (proteasome maturation protein): involved in, IBA; IEA

Genes annotated directly: involved in, IEA (9):
ANIA_00864 pre4 pno1 ANIA_01700 ANIA_06584 ANIA_05774 ANIA_01245 ANIA_04492 ANIA_10519

Further genes annotated to more specific terms (10):
pre2, ANIA_02213, ANIA_01371, rpt3, rpt4, ANIA_06988, ANIA_01209, ANIA_04236, pre9, rpt1
